GO term: exocytosis
Species: Xenopus laevis
Database: Gene Ontology annotations
Description: A process of secretion by a cell that results in the release of intracellular molecules (e.g. hormones, matrix proteins) contained within a membrane-bounded vesicle. Exocytosis can occur either by full fusion, when the vesicle collapses into the plasma membrane, or by a kiss-and-run mechanism that involves the formation of a transient contact, a pore, between a granule (for example of chromaffin cells) and the plasma membrane. The latter process most of the time leads to only partial secretion of the granule content. Exocytosis begins with steps that prepare vesicles for fusion with the membrane (tethering and docking) and ends when molecules are secreted from the cell.
Identifier: GO:0006887
Synonyms: vesicle exocytosis
Parent terms: is a vesicle-mediated transport; is a secretion by cell
Child terms with annotated genes: regulated exocytosis (7)
Aspect: biological process
Evidence codes: IEA electronic annotation

Genes annotated directly: acts upstream of or within, IEA (19):
exoc2.L exoc3.L exoc3l1.L exoc3l2.S exoc4.L exoc7.L exoc8.S lin7b.L lin7c.2.L lin7c.L rims1.L rims1.S rims2.L rims3.S snap23.L sytl1.L sytl1.S sytl2.L sytl2.S

Further genes annotated to more specific terms (7):
- syt7.L (synaptotagmin 7 L homeolog)
- cadps2.L (Ca++-dependent secretion activator 2 L homeolog)
- cadps.S (Ca2+ dependent secretion activator S homeolog)
- cadps.L (Ca2+ dependent secretion activator L homeolog)
- cadps2.S (Ca++-dependent secretion activator 2 S homeolog)
- tph1.L (tryptophan hydroxylase 1 L homeolog)
- vamp2.L (vesicle associated membrane protein 2 L homeolog)
